alpha-beta T cell differentiation (GO:0046632)
Homo sapiens, miEAA, GO Annotations indirect mature

microRNAs (5):
hsa-miR-196a-5p, hsa-miR-221-3p, hsa-miR-26b-5p, hsa-miR-30a-5p, hsa-miR-335-5p
